Relations of Homo sapiens ATP1A2 in MSigDB transcription factor motif sets, through Pathway Commons

ATP1A2 has its expression controlled by GTF2A1; GTF2A2; MAZ; OR5I1; REPIN1; RXRB; SRF; VDR.